# Increased Circulating VLDL Triglyceride Level MP:0003975

Organism: Mus musculus
Source: Enrichr library MGI Mammalian Phenotype Level 4 2024
Set type: genes associated with a phenotype
Resource: http://www.informatics.jax.org/

Genes (15):
- Abcg5 (ATP binding cassette subfamily G member 5)
- Apoc2 (apolipoprotein C2)
- Apoe (apolipoprotein E)
- C1qtnf2 (C1q and tumor necrosis factor related protein 2)
- Cav1 (caveolin 1, caveolae protein)
- Ces1g (carboxylesterase 1G)
- Col18a1 (collagen, type XVIII, alpha 1)
- Cyp27a1 (cytochrome P450, family 27, subfamily a, polypeptide 1)
- Echdc1 (enoyl Coenzyme A hydratase domain containing 1)
- Ldlr (low density lipoprotein receptor)
- Lpin1 (lipin 1)
- Lpl (lipoprotein lipase)
- Lrp6 (low density lipoprotein receptor-related protein 6)
- Cd36 (CD36 molecule)
- Tra2b (transformer 2 beta)
